mitochondrial outer membrane permeabilization involved in programmed cell death
Homo sapiens, miEAA, miRPathDB GO Biological process mature

microRNAs (23):
- hsa-miR-92a-3p
- hsa-miR-33b-5p
- hsa-miR-205-5p
- hsa-miR-30a-3p
- hsa-miR-148a-3p
- hsa-miR-3606-3p
- hsa-miR-30e-3p
- hsa-miR-513c-3p
- hsa-miR-15a-5p
- hsa-miR-429
- hsa-miR-125a-5p
- hsa-miR-29b-3p
- hsa-miR-30a-5p
- hsa-miR-34a-5p
- hsa-miR-27a-3p
- hsa-miR-26a-5p
- hsa-miR-29a-3p
- hsa-miR-21-5p
- hsa-miR-221-3p
- hsa-miR-193a-3p
- hsa-miR-193b-3p
- hsa-miR-214-3p
- hsa-miR-513a-3p
